Compound: Isoflurophate
Species: Homo sapiens
Database: DSigDB
Evidence: approved drug, PubChem bioassay activity

Targets (2):
- CTSA (cathepsin A): IC50 10.0 uM
- ACHE (acetylcholinesterase (Yt blood group)): IC50 0.12 uM; Ki 6.0 uM
